# Stat5a::Stat5b

Organism: Mus musculus (genes given as human orthologs)
Source: Harmonizome dataset JASPAR Predicted Mouse Transcription Factor Targets 2025
Set type: transcription factor
Association: target gene-transcription factor associations predicted using known transcription factor binding site motifs
Measurement: association by computational motif search

Genes (2500):
SYCP3, PRAMEF7, VN1R5, SPIN2B, EIF1AY, PRL, DEFA6, OR5B3, OR4C15, OR5P2, ZNF429, KLK1, TAS2R14, OR8G5, OR2AG2, SSX4B, MAGEA10, ZNF34, MRGPRX1, GZMB, OR8K3, OAS1, IFNA7, ALYREF, CD209,
KLRC1, CLDN34, OR4A16, CDC5L, SERPINA3, PCDHB5, SLCO1A2, KRTAP4-5, PRSS2, CSTA, OR8H3, ZNF845, OR7G1, S100A9, FAM9B, SERPINB9, SLC22A9, NAT8, ZNF724, SERPINB6, SPOP, OR14C36, SENP2, OR2T5, REG1B,
OR5H15, OR5AN1, OR4B1, SIRPB1, TCL1B, ZNF233, RNASE3, OR2H1, CES1, OR4D10, KLRB1, VN1R4, GSTM1, OR5AC2, HSD3B1, CES2, SLC38A1, CYP3A5, OR8B12, MAGEB6, TRIM5, AADACL4, TCP10L, HAVCR1, OR2AK2,
TAS2R10, H2BC13, C1R, KRTAP4-3, CLEC4C, UGT1A7, SPAM1, LOC107987479, OR51V1, ZNF780A, FPR2, OR4X2, GBP6, OR51F1, OR14A2, SEMG2, SPATA31F1, RDH16, LY6S, MSANTD5, H4C15, DYNLT2, CYP2A7, SND1, OR5T2,
IRGM, OR7A17, APOL3, AKR1B10, GAL3ST3, SERPINB3, KRTAP10-11, OR10A3, OR4C46, OR10H2, OR4F17, PLAC1, OR2A1, CD200R1, MINDY4, PPP4R3C, CSN1S1, OR10Q1, PRR23B, MS4A6A, OR5K2, MRPL40, SPINK9, OR3A1, OR5K3,
NPRL2, KIR2DL4, SULT2A1, CHIA, CWC22, OR6C1, VWA5A, GBP4, IBA57, CRISP3, NANOS2, MRPL30, MRPL33, OR10AG1, GPR158, MMP1, RNASE1, PHF11, TAS2R13, ABCB1, TRAPPC13, SHLD3, OR1Q1, EIF4A3, CARS2,
GSDMC, STYX, SFI1, HAO2, NLRP4, TCEAL6, MNS1, RNF144B, DPEP2, ACOT9, TSC22D4, ERMARD, OR7D4, CYB561D2, TOP6BL, PMEL, OR4C12, SLFN12L, KCNAB1, ZNF274, CD226, PROSER3, HSPB6, HNRNPC, RIPOR1,
MGARP, H2BC4, PCDHA4, TMEM59L, SGK3, POM121L12, LRRC37A2, TIGD4, PNKD, PRPS1L1, MAP4K2, QRFPR, OR10G9, SCAF1, OR11H4, KNG1, HOMER3, EFHB, KRTAP13-3, COASY, CCL23, AP3S2, OR5D14, SERPINB1, PDZD2,
APBA3, MRPL54, CCR1, RAMAC, CDHR3, GHSR, CTAG1B, PPY, PRDX5, COX7A2, RINT1, GSDMA, RABEP2, RNASEH1, ALPP, UCMA, PXT1, OR14J1, FEM1C, OR52E5, RBMXL1, FMO4, SLTM, KCNH8, CCL21,
PLSCR1, SOCS4, LIPT1, SPATA31G1, CD300C, EIF3J, TMEM225, MAGEB5, FAM161A, PAX4, GRB14, OR7G2, APH1B, MPZ, SOCS6, CNOT6, OR52N2, SNRPD2, TAC4, CD300LF, ZNF45, CATSPERG, CIZ1, TAS2R46, CEACAM20,
TMEM45A, C5, TEDDM1, TSPAN31, DDX59-AS1, GPBAR1, SLC44A3, PEX26, C1S, RXFP4, OR1N1, NMI, CDC25B, OR4C6, GIMD1, CMC1, LEFTY1, SLC28A2, SECTM1, CREB3L4, ZKSCAN4, CD163L1, AOC1, SELENBP1, SERPINA12,
STMND1, LILRB5, ARHGAP36, URAD, BLZF1, CPNE2, CCM2, IZUMO1, PRSS23, SERPINB7, PGBD1, TMEM74B, LOC112694756, SLC48A1, ZP3, NAA80, SERPINA10, CHCHD4, TMT1A, MIPEP, DLC1, SAR1B, SEC24A, PLA2G4F, AIFM1,
GNG5B, HLA-DMB, OGFRL1, CCDC167, UNC13C, RTL8C, MRPS5, ZNF2, RAMP2, XIAP, SPINK8, DMAP1, FCAMR, DSC3, PCDHGA2, OR4C11, TRIM43B, CSRP1, SLC4A5, ZNF394, STX2, ENTPD4, BCL9, PLA2G4D, AHSA1,
VIPAS39, GDPD4, SRPX2, KHDC1L, HSD17B4, KISS1, PIK3R4, LPA, SLC60A2, POU2AF2, MOGAT2, DIABLO, IVNS1ABP, FAM111A, TRIM23, ST6GAL2, TUBGCP3, AGXT, ANKRD34C, CHMP2B, KANSL1, RMDN2, RNF7, WASH8P, EXOC6,
WDR20, SAMD13, ILKAP, CRKL, SALL4, TTR, GBP2, CCL27, FAM3B, MLH3, OR7E24, SELENOP, OR4E1, ZSCAN2, CYP4F8, OR2Y1, LRIG3, NPHS1, ABHD17B, KCNA7, SAXO1, NOX4, SLC25A23, MGAT4C, DDX56,
NRBP1, GLIPR1L1, CYB561D1, OR10AD1, CDH17, HNF4G, PPIL2, CHGB, OR6C70, CKMT2, WDHD1, ESRRB, SNAP23, OR5F1, TINAGL1, DNAI3, TANC1, DNAH7, S1PR5, ZNF763, ATOH7, PCSK6, PI15, RARRES2, SLC25A44,
IRF3, JPH2, SPOCK3, DCSTAMP, CR1, LLGL1, ADAMTS8, LEPROT, LDB2, SOAT2, ADCY8, FIBP, RCSD1, MAGOHB, ADRA1B, GK2, ASB11, ZFPM1, ARHGAP1, OR9I1, RNF26, ZNF510, BCL6, SEPSECS, GFI1B,
SEC11C, TEX13D, POU3F3, TMPRSS11A, PNISR, IFT56, RBMY1D, TMEM59, KPNA2, IL11RA, SFT2D2, SPAG6, PDPK1, SPTBN2, SOCS3, POLL, DPCD, SLC51B, ERC2, SLC6A19, CLEC2D, SPDYE21, MITD1, DCPS, ACOD1,
KIAA0825, SLF1, LPP, BMP15, NSD3, KNL1, PPP1R2C, CPNE8, NEK10, KLHL31, BTBD18, CUBN, CHIC1, CKM, CDCA7, PZP, TULP2, NNMT, ATP13A1, CISH, TMEM71, KLC3, CALML4, PLA2G4A, PARD3,
RHAG, CILP2, TMEM204, SPATA1, CDH12, CCL8, KCNA4, PPP1R21, FER, MALL, MPEG1, CCL2, TDO2, PSMB7, NEDD8, PIPOX, ENO1, NPAS1, OR52R1, TMED5, CCDC18, WFDC12, GDPD1, TENM4, ASPM,
RSF1, OR56B1, KLK4, FMR1, GPR180, DHX34, MUC5B, HMX2, DNAAF3, PPP1R14D, ACTG2, ARLN, FTCD, ATG4A, PCOLCE, BCL11B, HAUS1, GPATCH4, TCP11L2, CLEC1B, MDH1, WDPCP, CSF2RB, LRRC55, LIFR,
BCAP31, UGT1A6, GATA1, NIF3L1, CLCN7, CDY2A, OR5AR1, HMGA1, OTOG, GLT8D2, SCN4A, PNMA5, DNAL1, CES3, KRTAP4-1, OR1N2, COQ8B, GGTLC1, GNAT1, COMMD7, LHX4, RGN, PLP1, RNASE7, IL17D,
PLA2G2A, TCF20, DEFB132, PHYHD1, TFDP2, AQP12B, BPNT1, XRCC1, PINLYP, RNASEH2C, ZNF354A, CCDC93, CNOT6L, ZNF383, OTUD6A, OR5T3, ECI2, ZNF775, SERPINB10, FTL, SCG2, CTSG, NHLH1, H2AL3, RASGRP4,
FFAR3, GABRQ, COX14, EPHB6, DDX17, REXO4, TTLL1, PABPC4L, OR10A2, B3GNT4, GATA2, ALAS2, SLC19A1, OR4C45, SLC38A9, CRYGS, DHRS7, PCARE, GTPBP3, NR1I3, MMP13, TYW2, NPPC, CEPT1, DRAM2,
ATP2B4, GLS2, ATP8B4, TESMIN, ALG8, HOXD11, TNFAIP6, DDC, TIMM10B, PRIM1, SACK1C, POLRMT, AMBN, SLC9A4, COPS3, MRPL24, OLIG2, TAAR1, POLR2F, LAMA4, CYP4F12, ELOB, COMMD9, PDCD7, PROK1,
PSMB10, PRM3, ZNF24, TRH, AKAP9, PFKFB2, MCC, TRIM22, OR5K4, NFILZ, PPT1, ADAM18, CSTB, ZNF395, SLC8A1, AGTPBP1, NAA35, TRMU, PRICKLE2, CYYR1, NID1, MAPRE2, UTP15, ANKRA2, ATP10A,
VPREB1, PTPRG, RNASE12, TGM3, LCE5A, OR5D18, CFAP221, MRPL41, DNAH11, WNT8A, PJVK, GAD1, SNX20, BRINP3, TATDN3, SF1, GNRH1, OR4D2, ANKRD53, TMEM14A, GPR108, MS4A5, TRIM50, CRYM, ERCC3,
GAREM1, NRL, GABRA6, QRFP, QPCTL, SOAT1, MROH2B, MX1, DENND4A, RHBDL1, TSPAN1, CATSPERE, VRK3, TREML4, SSB, PRELID3A, NDUFAF1, CCL11, ADAMTS17, SLC4A2, TRIM15, RBM27, SMIM26, SREBF2, GTF2F2,
MISP3, COPZ1, SDHAF3, VMA12, HDAC9, SCN4B, SMIM44, KLHDC7A, LYPD8, LYN, ADAM28, NDEL1, TXLNB, OGN, TMEM86B, KLKB1, DCLK1, SLIT3, SEZ6L, TTI2, RGS18, CKAP2, IFT22, TOP3B, HTR3A,
CYTIP, NHERF1, ATP6V0A1, OR10Z1, CDK5RAP1, SYT4, CNBD1, TMA16, ADAM29, NECTIN4, ALDOC, SMIM22, KIAA1549, GPR65, CEACAM19, TACR1, TPGS1, GSTZ1, DNAJC10, PCDHB11, RECQL, ZNF212, RASAL3, LRG1, MSS51,
HOXB2, LSMEM2, OCSTAMP, MEI4, CIAO2B, ZNF18, CEP290, TMTC3, RPH3AL, TMUB1, RAB3C, OCIAD2, CD3E, VSIG2, EDNRA, ALKBH8, VDR, MRPL39, ANXA11, NUP43, DMTF1, CCDC71, GABARAPL2, ERH, CMTM3,
VAMP5, TREX1, SLC6A9, OR2A14, LOXHD1, GMNC, TEKT4, PTGES2, OR56B2, EEF1AKMT1, FCGR2C, CRYBG3, DDX52, OR5P3, EPHA6, EFCAB13, SLC22A3, FRMD7, AASS, CERS6, ENTHD1, TASP1, CDC14A, TMEM45B, JPT2,
RBMS2, ANG, GATA3, ZNF202, DPH7, INTS4, FANCC, GZF1, OR51B6, HOXB6, C8B, APOF, KLHL42, PTGDS, MADCAM1, DUX4, TAFA3, REG4, LAPTM5, GANC, TMEM87A, PARS2, SEMA4B, FAM120C, CACYBP,
SMTNL1, FHDC1, SERPINA2, OR52A5, MPPED2, DNAJC4, RP9, EDRF1, CISD3, CRABP1, OBSCN, BCO1, TNFSF15, ERI3, DAB2IP, PTER, FAM47E-STBD1, TRIM6-TRIM34, KCNK7, KRTAP4-12, FAM90A19, REG1A, OPCML, OR2B11, SNRNP200,
GNG11, ALDH3B2, PWWP2A, TACR3, DYNLRB2, TFEC, LRRC49, AGR3, GABPB1, TREM1, RNF112, SRP54, ACSBG1, OR5I1, PEX7, CABS1, CIMAP1A, MYLK, ZNF366, MICU3, SNX9, RXYLT1, MTCL3, OR52N5, POMC,
SEPHS1, UBE2S, ANKRD35, TMC3, CASP12, PIP4P2, TYR, FAM177A1, NDUFA2, SLC25A21, BTBD17, IFRD2, OR5AL1, ACOT1, TMEM39A, HBA2, DMAC2, CKMT1B, MNDA, USP32, SLCO1B1, DTNA, DEAF1, TRPM5, KCTD11,
CDH20, IFNL2, MDN1, ZC3H12A, ATRIP, ISCA1, OXGR1, CALML5, OR4L1, PCDHB4, PGF, NPY2R, HDAC1, OR8D1, SYT1, RPL7L1, THOC2, EPB41L2, OR56A4, TMEM268, FMO1, PSMD3, HAMP, UBP1, RGS3,
PLA2G3, GOT1L1, CEL, ZSWIM9, CCNH, MS4A4E, CMA1, GUCA2B, ZFP92, CYP2J2, AS3MT, EHMT2, PSMD4, GOLGA7, H2BC14, LINGO2, CNGA4, EIF4EBP1, SH3D19, PRAF2, IRF1, CNTLN, AGER, SAA4, TIFA,
GKN1, TRPM3, ZNF248, CCDC85A, TSGA13, ITIH4, NAT10, PLA2G12B, ETV6, OXA1L, OGFR, COQ3, CD3D, PIGU, TRAPPC11, NRP1, VWC2, GABRG1, CLDN7, PHOSPHO2, CFAP210, MSMB, DYRK2, OR51L1, MASP2,
MAB21L3, CD40LG, GDF11, OR8B3, NME9, GFRAL, ZNF239, CCDC71L, PTP4A1, LRP12, HYAL2, RBBP9, COPS2, PRICKLE3, ADCK1, HSD17B14, HKDC1, VTA1, OR8K5, NFXL1, TRPV3, LMNB1, LCN10, CADM1, PHPT1,
ZNF454, ZFP1, RLIG1, CIB1, BUB1B, MPHOSPH8, APMAP, RASL11A, XRCC4, CA13, RHOBTB1, NAALADL2, IKZF5, ITM2A, AMER1, SMPD4, ZNF770, HVCN1, ZNF266, TMEM43, FOXN3, DHDDS, APEX2, NKX2-6, HOXB4,
CDCA4, LOC124905743, UXT, SPON2, NAP1L3, PMAIP1, ATP5F1A, PITPNB, HOOK2, SCGB3A1, ESCO2, IFT140, CRAMP1, SVOPL, TRAF5, OTUD1, ANKRD22, PAFAH2, MYDGF, B4GALNT1, ADGRG6, OR1I1, OR2T7, TEKT5, SIGIRR,
MROH7, CD19, USP37, ZNF286A, FLT3LG, KIAA2013, VWA5B2, ARL2BP, PHYHIP, KCNMB3, PXDN, OR51G1, ZBP1, RNASE13, NARS2, TP53RK, CCDC90B, CAMK2A, KLF1, FHOD1, TTC28, MMP2, PEMT, H2AX, ERBIN,
SCPEP1, KRABD1, SYT12, TNFRSF11A, RARS2, ORC3, ALS2CL, IPCEF1, SHROOM2, MARCHF1, SEC22A, OR4D11, LYL1, CAPN10, EXOC2, NOX3, ADH1B, BRMS1L, HP1BP3, DHX35, TMEM174, GNG5, CLPP, SLC15A5, BCLAF1,
CREB3L2, DAND5, MRGPRG, SRSF1, COPS4, LAG3, SLC15A2, ANGEL2, KLHL21, TAF7, KMT2D, HFE, NATD1, OR9G4, POLK, LGALS3, POLG2, RHOQ, GMPR2, EIF4E1B, SPEF2, ELFN1, RNFT2, PSMB6, GDI1,
ZNF317, PTGDR, CLEC10A, TRADD, FBXL8, PARP1, EOLA2, PLEKHS1, SLC7A13, CCDC169, FIGNL1, SELENOT, TNFRSF1B, PRDX1, FBXO17, SNAPC5, LRRC61, SFTPD, TTLL10, CEP164, TEFM, RNASET2, IVD, PCDHGA12, TRMO,
PIP5K1A, CRB1, PLCG2, GLT1D1, SFXN4, WDR4, PCCB, LRIG1, CST3, DEDD, TGIF2LY, ZBTB39, HRH2, CCDC196, CCER2, DNMT3L, UBXN4, ARL4D, RPL35, ZNF282, NISCH, CA6, FKBP1C, XKR9, ERN2,
INO80C, FGF16, ICAM1, TM6SF1, DCAF1, NCBP3, TERF2IP, KARS1, FANCA, DIDO1, LRRN1, SPMIP5, SLAMF1, ABRACL, HSCB, AMACR, POLR2M, VHL, ZCCHC7, CHST10, MYADM, PRKCG, TANGO2, ARVCF, SMC4,
RAB33B, OXNAD1, CSTF2, OR9Q1, ENPP5, LRCOL1, MAD2L1BP, MRPL13, MTFR2, ANKAR, GALE, LPAR6, CD6, SLC25A15, OPN5, PDE10A, GRAMD2B, ZSCAN10, LRRC17, SLC7A11, ARFGAP3, PCDHA9, METTL25, NEU4, CFI,
GPNMB, MYO3B, RNF2, ZKSCAN2, FGF5, HDAC4, NLRP12, ABHD4, DAD1, RHBDD1, RPS7, FBXW9, GALNTL6, UBL7, PSMA5, GSTP1, HEATR3, CTSO, ERBB4, SLC25A27, ARMC8, IL27RA, CAMKV, TSNAXIP1, NPY1R,
FAM13A, DGKA, C1QTNF5, GPKOW, SERPINA9, DUSP2, ERCC5, SGO2, MEF2C, CLK4, CFAP298, ZNF598, SELPLG, PCDHA1, BRCC3, PIGR, LDLR, IL10RB, LMTK3, SLC26A7, MFAP3L, IQCJ, PRNP, ROBO1, FAM181B,
NPRL3, ERO1B, TFR2, NOL10, NDUFB6, NDN, EXOSC4, UCP3, PIGP, HABP4, RIPPLY1, BPIFB6, FAM180A, ZC3H7B, SLC30A8, PCDHA3, TXN2, H2AP, GPRC6A, ZNF384, CGRRF1, TANGO6, CA10, P2RY14, NWD2,
OR8G3, DEFB136, SOX1, SPECC1, SCGB3A2, POLDIP2, CCDC54, LGI1, UBE2V2, MBD3L1, NEBL, DEK, CCL7, CTSK, LYPD2, PDHA1, NRBF2, IL18, CA5B, TMEM140, MATN4, CRYBA4, FBF1, ZNF747, NELFB,
TMEM260, OR6C76, TIGD2, TAF1C, MRPS34, USP11, PMFBP1, NOD2, TARP, DYNLL1, SLC4A10, SSTR1, METTL26, ACCSL, SPOCD1, RPUSD1, TLR6, CBR3, ZNF148, CXCR2, PCDHGB5, DZIP3, CIP2A, DNAJC16, KDF1,
CHODL, FAM3D, DIPK1C, IFI35, CACNB3, FAM81A, RIBC1, SMC1A, RNF151, RPS2, ADAM20, RPN2, CARD6, TPCN1, RORC, LBX2, DYNLT3, CCDC182, ADIPOQ, PCDHA8, ARMH3, KRTAP5-2, TREML2, GPR34, CERS1,
AAMDC, IL22RA2, TNS1, ALDOB, BCL3, PGAP1, EPB41L3, MRPL15, CD46, HDDC2, LPGAT1, SSTR4, TBK1, OR4C16, CCDC191, CATSPER1, SLC68A1, SMARCE1, STARD8, SLC9A2, SAMHD1, CHST4, IFT70B, SLC16A5, HARBI1,
ATG13, SLC7A4, ALPK1, SYPL2, PPP4C, NOTCH3, F13B, POTEA, DCLRE1C, CST9L, DENND4B, CDKL3, KLF12, ESRP1, AARS2, ACSM3, RUVBL2, FRMPD4, LRRIQ1, HEPHL1, SLPI, STX19, DENND3, PIGG, RPS19BP1,
MMACHC, VANGL2, ZFP42, RANGAP1, TMEM184B, SF3B6, DDN, GPANK1, CUTA, VPS41, ABT1, DUOX1, UTRN, NUBP2, CCDC178, MAOB, SYNE1, USP9Y, ANKRD34A, DSCAM, REC114, PSMA3, NHLRC1, ADAM17, JAK3,
TMEM69, ITPA, POLA2, CFAP161, HOMEZ, TNKS2, SERPINA1, SMC3, TBR1, AFM, SPICE1, PTGER3, SHMT2, PDZRN4, SNRK, OR6S1, ARFIP2, QRICH1, FBP1, SH3TC2, PDE6G, KRT84, PSME2, INS, PPP1R3B,
LRRC41, UQCRH, DHX40, PRMT5, CALR, ZMPSTE24, HSDL2, OR2AT4, CEBPE, SPATA16, UCN2, CYP27B1, KLK6, ZSCAN25, TGDS, SLC35F1, SLC4A9, SDHA, CCDC127, TIMP3, KCNT2, OBP2B, SLC6A12, CNTN2, ZNF488,
ARTN, GOLT1B, IFIT3, PIGT, BBS4, TBX15, CRIPTO3, PCP4L1, FIS1, GASK1A, MYBPC1, CIITA, TTYH3, SNAPIN, ZNF512, RPS16, R3HDM1, ARHGAP19, MICU1, ARPP19, SNTG1, PANK3, TMEM209, SSMEM1, BMAL1,
GAPDH, HNRNPA2B1, PDK3, MAGEL2, MTR, PCDHGC5, JTB, BRIP1, ASCL4, CHADL, FGF23, NUTF2, PEX6, OR10A4, CDK19, EFCAB14, SPPL2A, CD36, CHURC1, CHURC1-FNTB, ADRA1A, SPAAR, ZNF146, SFTPA2, NIBAN1,
H2BC5, WDR70, SLC6A13, CNPY2, FCER1G, PI16, GOLT1A, ENTPD1, TCTN3, STARD3, TAS2R60, PYCR2, IDH3B, PLEKHA3, CTNND2, PDZK1IP1, OR5D3, PCDHB12, IL17F, MRPL10, MAP1B, SLC22A6, RHBDL3, OAS2, MYH8,
CBX5, HINT3, CD300LD, KYAT3, PCDHB9, MICAL2, NFIB, NIPAL2, LRRC28, DCTN4, JKAMP, CUL1, C1QTNF4, KCNK18, HPX, THBS4, NFKB2, OR10X1, OR52N4, GEMIN6, PPA1, ADCK5, FERD3L, DNAH2, SRPX,
UCHL1, SUPT20HL2, IL9, IKZF2, COLEC12, PCLO, RNF126, FYN, CPSF7, TAS2R3, DNAJB7, NUPR1, SSUH2, ESR2, EXOC3, SPATA31A1, SATL1, IFIT2, MRPS6, SLC5A3, MPP4, RPLP1, DPP10, CLDN25, SENP6,
EXOSC2, SUMF1, FBLN7, SAP30BP, PUM2, PUS10, ANTXRL, LDHAL6B, ALDH1B1, CHTF18, ALKAL2, SEC22C, MTOR, CP, PHEX, OLIG3, CD55, LY75-CD302, SPTLC3, TMEM61, FMO3, ABCC9, ZCCHC3, NEK7, CCDC47,
LMNB2, CBX1, MCCC1, FAM240B, CXXC5, MYF5, SNIP1, LIPN, SMPDL3A, TAF4B, OR4D6, POF1B, IAPP, CTSC, PRR5, FOXRED1, CAGE1, RIOK1, TNNI3, FXYD6-FXYD2, NR6A1, OR8D2, CCN2, PCDHA11, LHX8,
HLTF, SLC17A1, BBS1, MSANTD1, TSHB, PRSS54, YIPF6, ZNF892, MAN2A1, ACSL6, TMEM278, CROCC2, KRT6C, KLHL34, HOXC6, WIPF1, CLEC9A, IL6ST-DT, CDC16, AKIRIN1, RANBP17, LY9, MRPS17, GNB2, ADAM32,
NDUFA1, RNF113A, LIME1, GLOD4, MRM3, ZNF112, ST20-MTHFS, SLC25A20, TTC9C, ACSM1, DPP4, TOLLIP, LINC02268, KIAA2012, CFAP144, RIMBP2, JADE1, APTX, MAP3K14, STIL, NFS1, ROMO1, FAM131C, BMF, OR5M11,
GPRASP2, KDELR2, SPINK13, MORC2, OR4C3, GALNT18, MTUS1, COPS8, HPSE2, SLC25A37, NIP7, PLIN4, CCDC82, DIO2, RPGR, DEPDC7, CARD11, ZW10, DDX6, DDA1, CBY3, ANKRD37, MTURN, TNS2, MAP2K6,
FBN1, ZNF623, ARL9, HBE1, TMEM115, PMEPA1, CATSPERZ, HIF3A, PHC1, TBPL2, CHAF1A, AKAP14, FAM110A, FANCI, PARG, TIMM23B, ETNK2, STK36, PRDM10, LEAP2, COXFA4, CXCR4, PGLYRP3, CATSPERT, TTF2,
OR4P4, TEX29, KRT5, OR8B8, HOXB13, MLH1, EPM2AIP1, HARS1, IL1R1, SLC4A8, PERM1, OR1S2, CCDC73, CYBB, VIM, WDCP, BUB1B-PAK6, CBR1, AP2B1, TMEM275, PI4KB, HEPACAM2, VPS50, GATB, VPS18,
MSRA, KL, ARRDC3, DEFB113, PPP1R3C, CFDP1, SULT2B1, IL24, SPINT1, PKD1L2, RGS8, ANTXR2, ANK2, AATF, RBFA, FBXO48, CLPSL2, BMP5, ZNF346, LY6K, TMEM35B, E2F4, SIRT6, BPIFA1, AOAH,
PLA2G12A, IFIH1, XAF1, GORASP2, TECR, SEC23B, HIBADH, MPV17, SMIM20, GAL3ST4, GNAI3, M1AP, CAMK1, MORF4L2, PRSS8, IER3, OR1A2, SMIM38, OR9K2, URM1, H1-3, GJB1, ID1, HNRNPM, FBXO3,
DNASE1L1, RBCK1, ANO9, SNRNP48, METTL9, STYK1, ANGPT1, ADH7, CRISPLD1, LAPTM4B, POLR2L, TSPAN4, NXT2, GFRA1, PKD1L1, ITGAX, GNGT2, ADD2, FHL5, MYCBP2, GPR20, EIF2D, SLC7A9, SUMO2, ABCD2,
TPO, CSF1R, ABI2, SRXN1, SOX9, SLC18B1, RAD52, MKRN3, PPEF2, APOC2, SLC25A17, CSNK1G3, HMBS, SHPRH, MCFD2, FBXO40, AURKA, ZNF8, TBC1D13, SLU7, PLXNA2, TAF11, MPG, LACTBL1, AHCY,
CEP97, PYGL, GJB3, PTPRB, COL28A1, CBLN2, GASK1B, MAML3, RBM12B, ABHD14A, ABHD14B, CX3CR1, PEX14, MAMDC2, ITGA6, CTSS, ARG2, DHRS7C, MYOC, VPS33A, ELF4, UTP14C, NME2, HMGXB4, NANS,
OR9A2, RBM4, CELSR3, TSPAN2, EIF3E, CRYBB3, ST6GALNAC1, SUGP2, ACAD10, HBQ1, SERPINI2, ELMO1, DEGS1, CSNK2A2, SNCAIP, HNRNPL, BMP3, TAFA2, DENND6A, NXF3, CD302, DMGDH, TPX2, PYGB, RNF215,
PHLPP2, CPED1, VMO1, CTXN2, MLXIPL, OR51Q1, RNPS1, DPPA3, TSPAN6, RNF223, ABCA8, CXCL9, GLYAT, CDCA3, USP5, IL25, ADAMTS6, PPRC1, ZNF329, SECISBP2L, LRIF1, TTC32, LMOD1, KLHDC4, FXYD4,
OSR2, BEND5, SCYL3, OR56B4, MBNL2, CPAMD8, CLDN12, ITSN2, ELP6, LHFPL7, TFAP2A, ARPC1B, RD3, OR51B4, BCAM, AGPS, GDPD3, OR5M1, CMTM8, P2RY1, ENOX2, SETD2, LAMTOR3, ATF7IP2, GPR17,
CYP1A2, CD180, OR5A2, ZNF428, HOATZ, PRORP, SLC35B4, HYAL3, BRCA1, TOMM7, CDON, TFPI2, RRP7A, TMPRSS7, FBXL12, ZNF414, CDC7, URI1, POSTN, NLRP2B, MTRF1L, SREK1IP1, TMEM255B, GALNT17, PAQR8,
PICK1, RGL4, OR51F2, SLC25A2, OR8B4, VPS25, ECH1, VWA3A, PIP4P1, SLCO6A1, CCIN, TMEM80, ZNF580, EEF2K, PPP1R2B, DSG1, DPY19L2, PHF5A, PSMD5, OR6C2, APOE, KIF4A, CPB1, MKNK2, GDAP2,
WDR3, GPR82, KIRREL1, TBC1D8B, LRRN4CL, WNT6, GRPR, COLGALT2, PCDHGA6, ERVFRD-1, ARL14, GPR141, ZFP14, OR7G3, OR6K3, ITGAM, NEIL2, SYMPK, CCR6, IGBP1, EFCAB10, OAZ2, PPFIA2, PIM2, ELAPOR2,
NICOL1, CD276, KIAA0513, HMGB4, AGPAT4, ZAP70, CLPTM1L, MAP9, DLG5, GGA2, ALDH18A1, ADA, THSD4, CYLC1, GRIA2, PPP2R5B, ATP1B4, RASSF10, RIMKLB, TMEM72, SLC30A2, RRN3, LYST, GPR4, MLLT6,
GLTPD2, NUTM1, GPN1, FAM20A, CPSF4L, CFAP65, SCG5, GP1BB, SPAG16, PRRG2, LIN28A, N4BP2L2, ST6GALNAC3, SMLR1, PHB1, EPS8, PIBF1, UBE3D, ZNHIT3, PIR, H2BC11, STEAP4, KCP, LPO, ELOVL1,
VRK1, CYTH4, HGH1, PYCR1, ACAA2, OR5AP2, NADSYN1, DHCR7, TMEM9, ANKMY1, PLPP6, PTK6, IPMK, RIOX1, CFAP95, MAP3K6, TMEM167A, PRKCH, MAMDC4, LZIC, NMNAT1, DENND11, DUSP5, THUMPD2, ZBTB34,
COL8A2, GPR39, GALNT5, FHIP1B, COL9A2, NDUFA3, GCDH, POLR1D, MTBP, UTP23, GATA6, SNF8, CLEC6A, ING3, PCBD1, NQO2, ZNF582, PHLDA1, NOP58, KCNA1, HINT2, MRPL34, TBC1D1, CIMIP2B, KRT12,
HERC4, SGCG, PTH1R, ITGA11, SCNN1B, NSMF, OVCH2, VPS37B, ATOH1, GC, PXMP2, MYBPH, TNFAIP1, IFT20, WDR74, TIMD4, ZDHHC22, CITED4, L3MBTL1, FBXL4, NEDD4L, BDH1, ARID3A, HDX, PCDHGA5,
NMRAL1, EDN2, CYFIP2, MDFIC, PLAC8L1, FKBP9, ACACB, CALB2, CFB, TMEM220, SCN2B, LNX2, SPINK1, DEFB103B, SHCBP1L, AKAP6, MIGA2, RWDD4, UVRAG, DLEC1, NDC1, IRF2, CDHR5, FAM237B, DCX,
CNTRL, YY1AP1, KLK12, CCNT1, SPMIP11, TAF13, TEX101, FAM167B, VAT1, MRPS11, PSMC6, SLAIN1, ADAM30, NSMCE2, WASHC5, ARHGAP9, POLR3D, CXCL14, PRDM5, STC1, CLDN17, SLC61A1, RNASEL, GPRIN1, MRPL53,
MCM6, MOG, PRKAG2, ZNF382, NT5E, SMDT1, NAGA, PHETA2, PGC, SLCO4C1, FSTL5, KLF14, FAM50B, CD79B, NRIP2, SACK1G, TXNRD1, KCNK6, GARIN1B, CNGB1, RAP2C, SLC26A3, FAM174A, RABGGTB, MOGAT1,
TMEM119, GSG1L2, ACKR3, TMEM128, PARM1, RSPH9, TBCEL, ADGRL3, SLC71A2, METAP2, NKG7, ACAN, RDH14, SUFU, MYBL1, CREBRF, GID8, ZNG1F, ASXL1, MEN1, TRIM54, PLCB1, GPX8, ZPLD1, HHIPL1,
ANXA8L1, NUDT11, GATM, EXOC1, BST2, LRRFIP1, SCN3A, RIOK3, MAPRE3, ZNF462, ATP11C, PSMC2, DNAJC2, MZF1, LDB3, CST11, RHEBL1, OR56A3, FBXL19, APBB1, SNAPC1, VWCE, ARHGEF38, PON2, KLHDC9,
WDR83OS, CEP15, ADCY4, CNBD2, CSTF3, FOSB, SPTBN5, ENPP3, AGAP1, AKIP1, DENND2B, PIGH, ARL5B, GLIS2, GPR26, TSPAN8, INF2, CFP, TMEM82, PKD1L3, DDX49, COPE, TMEM235, CCDC87, CCS,
TADA2A, DCDC2, BDKRB2, ASIC5, DPH3, PFDN1, PRDM13, PLEKHG1, SDCBP2, NKX1-2, POMGNT2, TCEANC2, UNC13D, CACNA2D3, TGFBRAP1, NDUFV3, PRRC2C, ID2, RPS13, ALDH1A3, OSGIN2, CRISP2, TMX2, OR10G3, ARHGEF2,
CTDSP2, MZT2B, F3, MIEN1, PLPPR5, PPIL3, METTL16, MCCC2, PACRG, PRKN, UFC1, CERT1, CCKAR, CDR2L, ODF2L, TARS2, CD72, AURKAIP1, B2M, CCDC157, SF3A1, ESS2, MYH9, SLC9C1, GSTM2,
ADGRG7, UGGT1, FZR1, CASQ2, WDR31, CIDEB, TMEM273, MS4A18, SLC25A5, MMP23B, ALKBH2, DOK2, SMPD3, BICRA, NEURL4, PDCD4, CCDC28B, FAAP20, GBA1, ZNF878, ENY2, PDLIM3, IL33, ATP6V0A4, CIMIP4,
TMPRSS13, TOMM6, DORIP1, GYS2, KDM5A, BPIFA3, CABLES1, RYBP, FER1L5, RBM45, KLHL28, TOGARAM1, BDNF, LSM8, COX15, CUTC, VAV3, HOXC10, HDAC3, MAP7, MYO16, NCF2, CCDC66, ADAM9, CASTOR2,
TRIM24, SLC27A1, SEC61G, SIKE1, PIK3R5, TRUB2, EEPD1, SMPD1, NTSR2, OR6X1, HHATL, FBXO16, FOLH1, CUEDC1, FGB, NDUFC1, TTLL9, PDCL2, EHD3, GRN, SLC17A9, NCOA3, SLC39A8, TLR1, PLA1A,
EML4, RADX, IRF8, ANKFN1, SMCO2, KLHL26, ENG, OR5B21, ELAVL4, ATP1A2, DIS3, GGPS1, ARID1A, DOK4, STEAP1B, HOXB1, LCMT2, THOP1, LAIR1, LAMTOR4, ENOX1, TMCO2, ZNF561, TRAPPC3, CER1

Link: https://jaspar.elixir.no/matrix/MA0519.2
